Relations of Homo sapiens MOS in curated interaction databases, through Pathway Commons

MOS interacts with AARSD1 (IntAct) [PMID 25036637]; ACTN2 (IntAct/BioGRID) [PMID 25416956]; AHSA2P (IntAct) [PMID 25036637]; ASB6 (IntAct/BioGRID) [PMID 32296183]; ATRIP (IntAct/BioGRID) [PMID 25416956]; BAG2 (IntAct) [PMID 25036637]; BICD2 (IntAct/BioGRID) [PMID 32296183]; BIRC6 (IntAct/BioGRID) [PMID 26186194, 28514442, 33961781]; BMPR2 (HPRD) [PMID 15188402]; BORCS6 (IntAct/BioGRID) [PMID 25416956, 31515488]; CACYBP (IntAct) [PMID 25036637]; CALCOCO2 (IntAct/BioGRID) [PMID 25416956, 31515488, 32296183]; CBY2 (IntAct/BioGRID) [PMID 25416956, 32296183]; CCDC102B (IntAct/BioGRID) [PMID 25416956]; CCDC136 (IntAct/BioGRID) [PMID 25416956, 32296183]; CCDC33 (BioGRID) [PMID 25416956]; CCNDBP1 (IntAct/BioGRID) [PMID 25416956]; CDC37 (IntAct/BioGRID) [PMID 25036637, 32707033]; CFTR (IntAct) [PMID 35156780]; CIT (BioGRID) [PMID 31586073]; CLUH (IntAct/BioGRID) [PMID 26186194, 28514442, 33961781]; CRYBG3 (IntAct/BioGRID) [PMID 32707033]; DYDC1 (IntAct/BioGRID) [PMID 25416956]; DZIP1 (IntAct/BioGRID) [PMID 32296183]; FKBP5 (IntAct/BioGRID) [PMID 25036637, 26186194, 28514442, 32707033, 33961781].
MOS interacts with FKBPL (IntAct) [PMID 25036637]; FYN (IntAct) [PMID 17474147]; GFAP (IntAct/BioGRID) [PMID 25416956]; GOLGA2 (IntAct/BioGRID) [PMID 25416956, 32296183]; GOLGA6A (IntAct/BioGRID) [PMID 32296183]; GOLGA6L9 (IntAct/BioGRID) [PMID 32296183]; GRAP2 (IntAct/BioGRID) [PMID 32296183]; HECW2 (BioGRID) [PMID 24163370]; HOMER3 (IntAct/BioGRID) [PMID 21516116, 25416956, 32296183]; HOMEZ (BioGRID) [PMID 32296183]; HSF2 (IntAct) [PMID 25036637]; HSP90AA1 (IntAct/BioGRID) [PMID 22939624, 25036637, 32707033]; HSP90AB1 (IntAct/BioGRID) [PMID 22939624, 32707033]; HSPA1A (HPRD) [PMID 10376524]; HSPA1B (HPRD) [PMID 10376524]; IKZF1 (IntAct/BioGRID) [PMID 32296183]; KCTD6 (IntAct/BioGRID) [PMID 32296183]; KIFAP3 (IntAct/BioGRID) [PMID 32296183]; KIFC3 (IntAct/BioGRID) [PMID 25416956]; KRT13 (IntAct/BioGRID) [PMID 25416956]; KRT15 (IntAct/BioGRID) [PMID 25416956, 32296183]; KRT27 (IntAct/BioGRID) [PMID 32296183]; KRT31 (IntAct/BioGRID) [PMID 32296183]; KRT33B (IntAct/BioGRID) [PMID 32296183]; KRT34 (IntAct/BioGRID) [PMID 32296183].
MOS interacts with KRT40 (IntAct/BioGRID) [PMID 25416956]; KRTAP1-3 (IntAct/BioGRID) [PMID 32296183]; LYPD3 (BioGRID) [PMID 33961781]; LZTS2 (IntAct/BioGRID) [PMID 25416956]; MAP2K2 (IntAct/BioGRID) [PMID 32296183]; MEOX2 (BioGRID) [PMID 32296183]; MID2 (IntAct/BioGRID) [PMID 25416956]; MINDY3 (IntAct/BioGRID) [PMID 28514442, 33961781]; MIPOL1 (IntAct/BioGRID) [PMID 32296183]; MLF1 (IntAct) [PMID 25036637]; MLF2 (IntAct) [PMID 25036637]; MTMR9 (IntAct/BioGRID) [PMID 25416956, 29892012, 31515488]; MTUS2 (IntAct/BioGRID) [PMID 30886144, 32296183]; MYC (BioGRID) [PMID 30415952]; MYOD1 (BioGRID/HPRD) [PMID 9001211]; NBPF19 (BioGRID) [PMID 32296183]; NOTCH2NLA (BioGRID) [PMID 32296183]; NOTCH2NLC (IntAct) [PMID 32296183]; NUDC (IntAct) [PMID 25036637]; NUDCD3 (IntAct) [PMID 25036637]; PHKA1 (BioGRID) [PMID 33961781]; PICK1 (IntAct/BioGRID) [PMID 32296183]; PPP2R5A (IntAct/BioGRID) [PMID 26186194, 28514442, 32296183, 32707033]; PPP2R5E (IntAct/BioGRID) [PMID 26186194, 28514442, 32707033, 33961781]; PSMD2 (IntAct) [PMID 25036637].
MOS interacts with PSME3 (IntAct/BioGRID) [PMID 32707033]; PSTPIP1 (IntAct/BioGRID) [PMID 32296183]; PTGES3L-AARSD1 (IntAct) [PMID 25036637]; RHOU (BioGRID) [PMID 26598620]; SEC24C (IntAct/BioGRID) [PMID 25416956, 31515488]; SGTA (IntAct) [PMID 25036637]; SSX2IP (IntAct/BioGRID) [PMID 25416956]; STIP1 (IntAct) [PMID 25036637]; STK25 (BioGRID) [PMID 26186194]; STK26 (BioGRID) [PMID 26186194]; STUB1 (IntAct/BioGRID) [PMID 25036637, 32707033]; SUGT1 (IntAct) [PMID 25036637]; TP53BP2 (BioGRID) [PMID 32296183]; TRAF1 (IntAct/BioGRID) [PMID 25416956, 32296183]; TRAF2 (IntAct/BioGRID) [PMID 32296183]; TRIM27 (IntAct/BioGRID) [PMID 25416956]; TRIM54 (IntAct) [PMID 30886144]; TTC1 (IntAct) [PMID 25036637]; USHBP1 (IntAct/BioGRID) [PMID 25416956, 32296183]; USP15 (BioGRID) [PMID 31952546]; ZBTB2 (IntAct/BioGRID) [PMID 32296183].